Organism: Homo sapiens
Source: Enrichr library Virus-Host PPI P-HIPSTer 2020
Set type: human proteins that interact, or are predicted to interact, with a virus or viral protein
Resource: http://phipster.org/

Genes (64):
- YWHAZ (tyrosine 3-monooxygenase/tryptophan 5-monooxygenase activation protein zeta)
- RB1 (RB transcriptional corepressor 1)
- SRC (SRC proto-oncogene, non-receptor tyrosine kinase)
- CALM1 (calmodulin 1)
- DST (dystonin)
- TERF1 (telomeric repeat binding factor 1)
- HSPA4 (heat shock protein family A (Hsp70) member 4)
- STX11 (syntaxin 11)
- GRB2 (growth factor receptor bound protein 2)
- VCAM1 (vascular cell adhesion molecule 1)
- YWHAB (tyrosine 3-monooxygenase/tryptophan 5-monooxygenase activation protein beta)
- RBL1 (RB transcriptional corepressor like 1)
- CUL3 (cullin 3)
- MSN (moesin)
- APP (amyloid beta precursor protein)
- ESR1 (estrogen receptor 1)
- SGTA (small glutamine rich tetratricopeptide repeat co-chaperone alpha)
- TNNI2 (troponin I2, fast skeletal type)
- CDC23 (cell division cycle 23)
- PKM (pyruvate kinase M1/2)
- CHERP (calcium homeostasis endoplasmic reticulum protein)
- HSPA8 (heat shock protein family A (Hsp70) member 8)
- ARHGEF4 (Rho guanine nucleotide exchange factor 4)
- HSP90AB1 (heat shock protein 90 alpha family class B member 1)
- TRIM28 (tripartite motif containing 28)
- RHOA (ras homolog family member A)
- PTK2B (protein tyrosine kinase 2 beta)
- UBC (ubiquitin C)
- PTK2 (protein tyrosine kinase 2)
- BRCA1 (BRCA1 DNA repair associated)
- YWHAG (tyrosine 3-monooxygenase/tryptophan 5-monooxygenase activation protein gamma)
- FN1 (fibronectin 1)
- HGS (hepatocyte growth factor-regulated tyrosine kinase substrate)
- SUMO1 (small ubiquitin like modifier 1)
- RAD23B (RAD23 nucleotide excision repair protein B)
- TNNI1 (troponin I1, slow skeletal type)
- PXN (paxillin)
- SFN (stratifin)
- EZR (ezrin)
- EP300 (EP300 lysine acetyltransferase)
- CTNNB1 (catenin beta 1)
- TUBA1A (tubulin alpha 1a)
- AP2A1 (adaptor related protein complex 2 subunit alpha 1)
- SPTA1 (spectrin alpha, erythrocytic 1)
- TERF2 (telomeric repeat binding factor 2)
- YWHAE (tyrosine 3-monooxygenase/tryptophan 5-monooxygenase activation protein epsilon)
- HSP90AA1 (heat shock protein 90 alpha family class A member 1)
- STAT1 (signal transducer and activator of transcription 1)
- RBL2 (RB transcriptional corepressor like 2)
- PSMD1 (proteasome 26S subunit, non-ATPase 1)
- ITGA4 (integrin subunit alpha 4)
- ABL1 (ABL proto-oncogene 1, non-receptor tyrosine kinase)
- STAT3 (signal transducer and activator of transcription 3)
- BAG3 (BAG cochaperone 3)
- PEX5 (peroxisomal biogenesis factor 5)
- UBD (ubiquitin like modifier D)
- YWHAH (tyrosine 3-monooxygenase/tryptophan 5-monooxygenase activation protein eta)
- HSPA5 (heat shock protein family A (Hsp70) member 5)
- SUMO2 (small ubiquitin like modifier 2)
- ATM (ATM serine/threonine kinase)
- VARS1 (valyl-tRNA synthetase 1)
- IL12B (interleukin 12B)
- MACF1 (microtubule actin crosslinking factor 1)
- YWHAQ (tyrosine 3-monooxygenase/tryptophan 5-monooxygenase activation protein theta)

Gene list: Chapare mammarenavirus L polymerase
